ZNF507 (Homo sapiens): relations recorded in curated interaction databases

ZNF507 interacts with AMMECR1 (IntAct/BioGRID) [PMID 28514442]; B4GALT2 (BioGRID) [PMID 33961781]; CCT8L2 (BioGRID) [PMID 33961781]; CUL3 (BioGRID) [PMID 35563538]; DYNLRB1 (BioGRID) [PMID 28718761]; EGLN3 (BioGRID) [PMID 26972000]; ELF2 (IntAct/BioGRID) [PMID 35140242]; FAM200C (IntAct/BioGRID) [PMID 28514442, 33961781]; FBXO38 (BioGRID) [PMID 30804394]; FSCN2 (IntAct/BioGRID) [PMID 28514442, 33961781]; GDF10 (IntAct/BioGRID) [PMID 28514442, 33961781]; HDAC1 (BioGRID) [PMID 34709266]; HSD17B7P2 (BioGRID) [PMID 33961781]; HSPB9 (IntAct/BioGRID) [PMID 26186194, 28514442, 33961781]; KDM1A (BioGRID) [PMID 34709266]; KLF16 (IntAct/BioGRID) [PMID 35140242]; LHX6 (IntAct/BioGRID) [PMID 26186194, 28514442, 33961781]; LMO1 (BioGRID) [PMID 33961781]; MFAP5 (BioGRID) [PMID 33961781]; MYC (BioGRID) [PMID 30415952]; NAAA (BioGRID) [PMID 26186194]; NMNAT2 (BioGRID) [PMID 33961781]; NPAS1 (BioGRID) [PMID 33961781]; NUBP1 (BioGRID) [PMID 33961781]; OLFM2 (IntAct/BioGRID) [PMID 28514442, 33961781].
ZNF507 interacts with PAPLN (IntAct/BioGRID) [PMID 28514442, 33961781]; PHF21A (BioGRID) [PMID 34709266]; PLA2G10 (IntAct/BioGRID) [PMID 28514442]; PRKAR1B (BioGRID) [PMID 33961781]; QKI (BioGRID) [PMID 33961781]; RASL10B (IntAct/BioGRID) [PMID 28514442, 33961781]; RFPL2 (IntAct/BioGRID) [PMID 26186194, 28514442, 33961781]; RIPK4 (IntAct/BioGRID) [PMID 26972000]; S100B (BioGRID) [PMID 33961781]; SCPEP1 (IntAct/BioGRID) [PMID 28514442]; SHARPIN (BioGRID) [PMID 33961781]; SKP2 (IntAct/BioGRID) [PMID 28514442]; SLC39A7 (BioGRID) [PMID 33961781]; SUN1 (IntAct/BioGRID) [PMID 26186194, 28514442, 33961781]; TERF2IP (BioGRID) [PMID 34079125]; TJP1 (BioGRID) [PMID 34079125]; VIRMA (BioGRID) [PMID 29507755].